Organism: Xenopus laevis
Source: Alliance of Genome Resources disease annotations
Evidence codes: IEA electronic annotation

Associated genes (1):
- atg7.L (autophagy related 7 L homeolog): implicated via orthology, IEA based on ATG7 (Hsa)

Disease: autosomal recessive spinocerebellar ataxia 31
An autosomal recessive cerebellar ataxia characterized by global developmental delay with hypotonia and variably impaired intellectual and language development that has material basis in homozygous or compound heterozygous mutation in the ATG7 gene on chromosome 3p25.
Identifier: DOID:0070412
Synonyms: ATG7-RELATED CONDITION; SCAR31
Parent terms: is a autosomal recessive cerebellar ataxia
